# PMC5464771-elife-23190-fig1.xlsx-Venn Analysis - Up-regulated-32 Common Elements In 0 5 kPa 6 4 kPa And 100 kPa

Organism: Homo sapiens
Source: Enrichr library Rummagene signatures
Set type: gene sets mined from supplementary tables of open-access papers
Resource: https://rummagene.com/

Labelled up (31):
- AHI1 (Abelson helper integration site 1)
- ATP8B4 (ATPase phospholipid transporting 8B4 (putative))
- BCL2 (BCL2 apoptosis regulator)
- BTLA (B and T lymphocyte associated)
- BZW2 (basic leucine zipper and W2 domains 2)
- CCL1 (C-C motif chemokine ligand 1)
- CD69 (CD69 molecule)
- CD7 (CD7 molecule)
- CDK6 (cyclin dependent kinase 6)
- CENPQ (centromere protein Q)
- CISH (cytokine inducible SH2 containing protein)
- DDX21 (DExD-box helicase 21)
- EGR1 (early growth response 1)
- EIF4E (eukaryotic translation initiation factor 4E)
- ELAPOR1 (endosome-lysosome associated apoptosis and autophagy regulator 1)
- FZD3 (frizzled class receptor 3)
- GTPBP4 (GTP binding protein 4)
- HIF1A (hypoxia inducible factor 1 subunit alpha)
- IL12RB2 (interleukin 12 receptor subunit beta 2)
- IL2RA (interleukin 2 receptor subunit alpha)
- IL4R (interleukin 4 receptor)
- MMD (monocyte to macrophage differentiation associated)
- NAMPT (nicotinamide phosphoribosyltransferase)
- NDFIP2 (Nedd4 family interacting protein 2)
- NET1 (neuroepithelial cell transforming 1)
- NFKB2 (nuclear factor kappa B subunit 2)
- OSBPL3 (oxysterol binding protein like 3)
- PTGER4 (prostaglandin E receptor 4)
- SDC4 (syndecan 4)
- SLC27A2 (solute carrier family 27 member 2)
- SMS (spermine synthase)

Study: PMC5464771
